Organism: Homo sapiens
Source: Gene Ontology annotations
Aspect: biological process
Evidence codes: IBA biological aspect of ancestor; IEA electronic annotation; IMP mutant phenotype; ISS sequence or structural similarity

Genes annotated directly (3):
- MYLK3 (myosin light chain kinase 3): involved in, ISS; IEA
- TCAP (titin-cap): involved in, IMP PMID:9817758; IBA
- TTN (titin): involved in, IMP PMID:9817758

GO term: sarcomerogenesis
The process in which sarcomeres are added in series within a fiber.
Identifier: GO:0048769
Synonyms: myofibril production
Parent terms: is a actomyosin structure organization; part of myofibril assembly
